Organism: Homo sapiens
Source: Enrichr library Virus-Host PPI P-HIPSTer 2020
Set type: human proteins that interact, or are predicted to interact, with a virus or viral protein
Resource: http://phipster.org/

Genes (46):
- YWHAE (tyrosine 3-monooxygenase/tryptophan 5-monooxygenase activation protein epsilon)
- STAT3 (signal transducer and activator of transcription 3)
- ESR1 (estrogen receptor 1)
- SIRT1 (sirtuin 1)
- RBL2 (RB transcriptional corepressor like 2)
- TARS1 (threonyl-tRNA synthetase 1)
- YWHAB (tyrosine 3-monooxygenase/tryptophan 5-monooxygenase activation protein beta)
- ATM (ATM serine/threonine kinase)
- FN1 (fibronectin 1)
- RBL1 (RB transcriptional corepressor like 1)
- STAT1 (signal transducer and activator of transcription 1)
- TRIM28 (tripartite motif containing 28)
- SUMO1 (small ubiquitin like modifier 1)
- TERF1 (telomeric repeat binding factor 1)
- MSN (moesin)
- VCAM1 (vascular cell adhesion molecule 1)
- CTNNB1 (catenin beta 1)
- TAP2 (transporter 2, ATP binding cassette subfamily B member)
- EZR (ezrin)
- H2AZ2 (H2A.Z variant histone 2)
- SFN (stratifin)
- BRCA1 (BRCA1 DNA repair associated)
- H2AX (H2A.X variant histone)
- NPM1 (nucleophosmin 1)
- SQSTM1 (sequestosome 1)
- H2AZ1 (H2A.Z variant histone 1)
- RB1 (RB transcriptional corepressor 1)
- YWHAZ (tyrosine 3-monooxygenase/tryptophan 5-monooxygenase activation protein zeta)
- TK1 (thymidine kinase 1)
- RAD23B (RAD23 nucleotide excision repair protein B)
- H2AC18 (H2A clustered histone 18)
- UBD (ubiquitin like modifier D)
- EP300 (EP300 lysine acetyltransferase)
- UBC (ubiquitin C)
- VARS1 (valyl-tRNA synthetase 1)
- VCP (valosin containing protein)
- YWHAQ (tyrosine 3-monooxygenase/tryptophan 5-monooxygenase activation protein theta)
- ELAVL1 (ELAV like RNA binding protein 1)
- GRB2 (growth factor receptor bound protein 2)
- H2AC20 (H2A clustered histone 20)
- YWHAH (tyrosine 3-monooxygenase/tryptophan 5-monooxygenase activation protein eta)
- SRC (SRC proto-oncogene, non-receptor tyrosine kinase)
- YWHAG (tyrosine 3-monooxygenase/tryptophan 5-monooxygenase activation protein gamma)
- CD8A (CD8 subunit alpha)
- H2AC7 (H2A clustered histone 7)
- TERF2 (telomeric repeat binding factor 2)

Gene list: Human papillomavirus 154 E1
